Organism: Mus musculus (genes given as human orthologs)
Source: ChEA3, ENCODE ChIP-seq library
Content: genes bound by the factor in one ENCODE ChIP-seq experiment

Putative targets (1615):
A3GALT2, ABCA3, ABCB4, ABCB6, ABCC4, ABCC5, ABCC6, ABCF1, ABCG4, ABHD11, ABHD13, ABHD16A, ABHD2, ABHD5, ABI1, ACBD3, ACHE, ACKR1, ACOT2, ACP5, ACSL4, ACSL5, ACSS1, ACTB, ACTR2,
ACTRT3, ADAM10, ADAM30, ADAMTS10, ADAMTS3, ADAMTS6, ADAT3, ADCY6, ADD1, ADGRE5, ADM2, ADNP, ADO, ADPGK, ADSS1, AFF1, AFF3, AFF4, AFTPH, AGFG2, AGO1, AHSA2P, AIF1, AIFM1, AIRN,
AK8, AKAP8L, AKIRIN1, AKNA, ALDOA, ALG9, ALS2, AMD1, AMD1P2, AMDHD1, AMDHD2, AMER1, ANGPT1, ANGPTL4, ANKRD33B, ANKRD36, ANKRD44, ANKRD55, ANKRD61, ANP32A, ANTXR2, ANXA2, ANXA5, ANXA7, AOX1,
AP1S3, AP2A1, AP3M2, AP4M1, APBB3, APH1A, APOBEC1, APPL2, AQP9, ARAP3, ARHGAP12, ARHGAP25, ARHGAP45, ARHGDIB, ARHGEF40, ARID1A, ARID1B, ARID5A, ARIH1, ARL4A, ARL4D, ARL5C, ARL6IP5, ARL8A, ARMC7,
ARMCX3, ARNT, ARPC2, ARRB1, ARSG, ART3, ART4, ARTN, ASB1, ASIC4, ASXL1, ASXL2, ATAT1, ATF1, ATF3, ATF6, ATG2A, ATL2, ATP13A3, ATP1B2, ATP2A3, ATP2B4, ATP2C1, ATP6V0A1, ATP6V0C,
ATP6V0D1, ATP6V0E1, ATP6V1E1, ATP6V1G2, ATP7A, ATP8A1, ATRX, AVPI1, AZI2, AZIN1, B2M, B3GNT2, B3GNT3, B4GALNT2, B9D2, BABAM2, BACH1, BAK1, BAZ1A, BBS5, BCAT2, BCL11A, BCL2L11, BCL2L13, BCL7C,
BHLHE40, BID, BIRC2, BLOC1S4, BLOC1S5, BLTP3A, BLVRB, BMF, BNIP3L, BORA, BRAF, BRD2, BSDC1, BTBD9, BTG2, BTK, BTNL10P, C12orf57, C1GALT1, C3AR1, CAAP1, CAB39L, CALM2, CALML3, CALR,
CAMK1D, CAMK2N2, CAND2, CAPG, CAPN2, CAPN7, CAPZA2, CASK, CASP3, CAT, CATSPERD, CBFA2T3, CBL, CBS, CBX8, CCDC126, CCDC141, CCDC38, CCDC39, CCDC63, CCDC77, CCDC87, CCND2, CCND3, CCNT1,
CCR1, CCR3, CCRL2, CCS, CD151, CD180, CD226, CD274, CD276, CD3D, CD3G, CD44, CD74, CD82, CD99L2, CDC42EP2, CDC42EP3, CDC42EP4, CDC6, CDCA2, CDH24, CDK11B, CDK20, CDKL4, CDKN1B,
CDR2, CDR2L, CEBPE, CEBPZ, CELA1, CENPA, CENPH, CENPP, CEP120, CEP350, CEP55, CEP70, CERS2, CFAP52, CFL1, CFLAR, CHAC2, CHD1, CHD3, CHFR, CHPF, CHST11, CHURC1, CIB1, CIMAP1C,
CISH, CITED4, CKS2, CLCA1, CLCN3, CLCN7, CLEC10A, CLEC4E, CLIC1, CLIC4, CLK3, CLN8, CLTC, CLYBL, CMAS, CMTM6, CMTM7, CMTR1, CNNM2, CNOT10, CNOT6L, CNOT8, CNR2, COLEC11, COMT,
COQ5, COQ7, COX6A1, COX6A2, CPA3, CPAP, CPOX, CPSF2, CPT1A, CREBRF, CREG1, CRISP1, CRK, CRLF2, CRLF3, CSK, CSRNP1, CSRP1, CST3, CTDNEP1, CTH, CTNS, CTPS2, CTSE, CTSO,
CTU2, CUEDC1, CWC25, CXCL5, CXXC1, CYB5A, CYP17A1, CYP4B1, CYP4X1, CYSLTR1, CYTH4, DAAM1, DAPP1, DAXX, DBP, DBT, DBX2, DCAF1, DCAF11, DCAF5, DCAF7, DCK, DCLRE1C, DCTPP1, DDAH2,
DDIT3, DDIT4, DDOST, DDX24, DDX3Y, DEGS1, DENND2C, DENND4A, DENND4B, DENND6A, DEPDC1B, DGAT1, DHRS7, DHX16, DIABLO, DISP2, DKKL1, DLEU2, DLL4, DLX1, DMWD, DNAAF11, DNAJA2, DNAJA4, DNAJB2,
DNAJC1, DNASE1L1, DOCK10, DOCK11, DOCK7, DOCK8, DOCK9, DOHH, DOK2, DPH3, DR1, DSC2, DSTN, DTYMK, DUS3L, DUSP1, DUSP10, DUSP12, DUSP16, DUSP28, DUSP3, DUSP8, DXO, E2F1, E2F2,
E2F3, E4F1, EAF1, EAPP, EARS2, ECI2, ECT2, EEF2, EFS, EGLN2, EGR1, EGR2, EGR3, EHBP1L1, EHD3, EHD4, EHF, EIF2AK1, EIF4EBP1, ELL2, ELMO3, ELOVL5, ELP5, EMC9, EML3,
ENPP5, ENTREP3, EPG5, EPOR, EPRS1, EPS15L1, ERAP1, ERBIN, ERF, ERLN, ERN1, ERO1A, ERV3-1, ESCO2, ESRRA, ESYT2, EVI5, EXOC7, EZR, F2, F2R, F8, F8A1, FADS3, FAM117A,
FAM117B, FAM156A, FAM169A, FAM25C, FAM3A, FAM50A, FAM53A, FAM53B, FAM78A, FAM89B, FANCE, FBXL12, FBXL17, FBXL18, FBXO11, FBXO3, FBXO31, FBXO34, FBXO36, FBXW11, FBXW4, FCER1A, FCF1, FECH, FERMT3,
FEZ2, FGD3, FGF11, FGF2, FGF21, FHIP1B, FKBP1A, FLI1, FLNA, FLOT1, FN3K, FNIP1, FOS, FOSB, FOXH1, FOXN2, FOXO3, FRAT2, FRRS1, FSCB, FTH1, FTO, FUNDC2, FUT1, GAB3,
GADD45A, GADD45G, GAPT, GAR1, GAS5, GATA1, GATC, GBP3, GBP7, GCC1, GCDH, GCH1, GCLM, GDF9, GDPGP1, GEMIN8, GFAP, GFOD1, GFPT1, GID8, GLA, GLB1, GLO1, GMEB1, GNA13,
GNAI3, GNAT2, GNL1, GNPNAT1, GNPTAB, GOLGA5, GOLM1, GPATCH2L, GPBP1, GPR132, GPR146, GPR174, GPR82, GPS2, GPX1, GRAP2, GRIPAP1, GRK2, GRK5, GRM4, GRM6, GSE1, GSN, GSR, GTF2B,
GTF2H2, GTF3C6, GTPBP2, GTPBP6, GUCD1, GUK1, GUSB, GYPA, GYPC, H1-8, HACD3, HACD4, HACE1, HADH, HAUS4, HAUS8, HAVCR2, HCFC2, HDAC5, HECA, HEMGN, HERC6, HERPUD2, HEXA, HEXIM2,
HIF1A, HIF3A, HIGD1A, HINT3, HIVEP1, HK2, HMBS, HMG20A, HMG20B, HMGA1, HMGB2, HMOX1, HNRNPAB, HNRNPH2, HNRNPLL, HOMER1, HOTAIR, HPS4, HSD17B11, HSD3B1, HSP90AB1, HYAL2, HYAL3, HYCC1, HYOU1,
IBA57, IBTK, ICAM2, ICAM4, ICAM5, ICMT, IDH1, IDNK, IDUA, IER3, IER5, IFI27L1, IFI35, IFITM2, IFNGR2, IFRD2, IFT172, IFT20, IGF1R, IGFBP6, IKBKG, IL1B, IL1R1, IL3RA, IL4,
IL6, IL9R, ILF3, IMPACT, INAFM1, ING5, INKA1, INO80C, INTS6L, IRAG2, IRF2, IRF2BP2, IRF2BPL, IRF9, IRGM, IRGQ, IRS2, ISCA1, ISG15, ISG20, ITGA2B, ITGA5, ITGB2, ITGB3, ITGB7,
ITIH3, ITM2B, ITPK1, ITPR3, JADE1, JDP2, JMY, JUNB, JUND, KANSL1L, KAT2B, KAT6A, KBTBD7, KCNK6, KCNN4, KCNQ1, KCTD10, KCTD11, KCTD20, KCTD21, KCTD9, KDM1A, KDM2A, KDM2B, KDM5A,
KDM5B, KDM6B, KDM8, KEL, KGD4, KIF21B, KIF23, KIF24, KIF3B, KIFC1, KLC4, KLF1, KLF10, KLF11, KLF13, KLF3, KLF6, KLHDC3, KLHL12, KLHL15, KLHL21, KLHL22, KLHL24, KLHL6, KLHL8,
KLRA1P, KMT2C, KMT2E, KSR1, LAMC1, LAMTOR4, LAPTM4A, LAPTM5, LARP1, LCP2, LCT, LEFTY1, LEKR1, LEPROT, LETM2, LGALS1, LGALS3BP, LGALS4, LGALS7, LGALS8, LGALS9, LGMN, LIG4, LIMD2, LITAF,
LNPEP, LONP1, LONRF1, LPCAT2, LPIN1, LPIN2, LRP10, LRRC1, LRRC2, LRRC39, LRRC66, LRRC75A, LRRC8C, LRRC8D, LSM2, LST1, LY6G5B, LY6G6F, LY96, LYL1, LYN, LYSET, LZTS2, MAFA, MAFF,
MAFG, MAFK, MAML3, MAN2A1, MAN2A2, MAN2B1, MANBA, MAP1LC3A, MAP3K1, MAP3K11, MAP3K14, MAPK6, MAPK9, MARCHF6, MARK2, MAST1, MAT2B, MBD2, MBD6, MBLAC2, MBNL1, MBNL2, MBTPS2, MCM7, MCPH1,
ME2, MEA1, MECR, MED13, MED14, MED21, MED4, MED7, MEF2A, MEF2D, MEIG1, MEPCE, METRNL, METTL3, METTL6, MFSD2B, MFSD6, MGAT1, MGAT4B, MGST3, MIA2, MICAL1, MICALL2, MICOS10, MICU2,
MID1IP1, MIER3, MILR1, MINDY2, MINPP1, MIOS, MIR132, MIR142, MIR21, MIR212, MIR219A1, MIR22, MIR22HG, MIR762, MIR9-2, MIR98, MLEC, MLLT1, MLLT3, MMD, MMP27, MNS1, MOAP1, MOB1A, MOB3C,
MON1A, MORF4L2, MOSPD1, MOV10, MPC1, MPP1, MPZL2, MR1, MRGBP, MRGPRE, MRPL1, MRPL16, MRPL2, MRPL38, MRPL52, MRPS18B, MRPS23, MS4A2, MSANTD2, MSH5, MSH6, MSI2, MSL1, MSN, MST1,
MST1R, MTA2, MTA3, MTFR1, MTMR12, MTMR14, MTMR4, MUS81, MVB12B, MX2, MXI1, MYCBP2, MYH10, MYL12A, MYLIP, MYNN, MYO9B, MZT1, N4BP2, N4BP2L1, NAA15, NAA30, NAA80, NAAA, NAALADL1,
NABP1, NACA, NADK2, NAGA, NAMPT, NAPA, NARF, NAT9, NAV1, NCAPG2, NCKIPSD, NDEL1, NDFIP1, NDRG1, NDST2, NDUFA1, NDUFAF7, NEAT1, NEDD4, NEIL1, NEU1, NEURL1B, NFE2L2, NFKBIA, NFKBIL1,
NHERF1, NHLRC4, NIBAN1, NIBAN2, NIN, NINJ1, NINL, NKIRAS1, NKIRAS2, NMI, NMRK1, NMT2, NOCT, NOL8, NOP53, NPRL3, NR1D1, NR1D2, NR2F1, NR4A2, NRAP, NRGN, NRIP1, NRM, NRROS,
NSMAF, NSUN4, NT5DC3, NUB1, NUCB1, NUCKS1, NUDT18, NUDT19, NUDT2, NUP153, NUP58, NUPR1, NWD1, NXN, NXPE3, NXPE4, OAF, OAS3, OCRL, OGFR, OGFRL1, OPTC, ORMDL3, OSBPL2, OSM,
OSTF1, OTUD7B, OXCT1, OXNAD1, OXSR1, P2RX7, P2RY14, PACC1, PACSIN1, PADI3, PAK6, PANK2, PARL, PARP10, PARP12, PARP16, PARP4, PARVB, PAWR, PCK2, PCNX3, PCYOX1L, PDCD1LG2, PDCD2, PDCD4,
PDE4A, PDGFB, PDHB, PDK1, PDLIM7, PDP2, PDZD7, PER1, PES1, PEX1, PF4, PGAP6, PGM2L1, PGPEP1, PGS1, PHETA2, PHF10, PHF13, PHGDH, PI16, PICALM, PIF1, PIGQ, PIK3CB, PIK3R1,
PIK3R6, PIKFYVE, PIM1, PIP4P1, PITHD1, PITPNC1, PITRM1, PJA2, PKD1, PKD1L2, PKD1L3, PKD2L2, PKM, PKN2, PLA2G6, PLAA, PLAGL2, PLCB4, PLCL2, PLEK, PLEKHA2, PLEKHA4, PLEKHA6, PLEKHG3, PLEKHO2,
PLGRKT, PLIN2, PLIN3, PLK3, PLN, PLPP1, PLSCR2, PLXNA1, PMAIP1, PML, PMVK, PNMA3, PNRC1, PNRC2, POFUT1, POLDIP3, POLR1H, POLR1HASP, POLR3G, POPDC2, POU2F1, PPAN, PPARD, PPBP, PPIF,
PPM1A, PPM1K, PPOX, PPP1R10, PPP1R14A, PPP1R15A, PPP1R35, PPP1R37, PPP1R9B, PPP2CA, PPT2, PRDM10, PRDX2, PRDX3, PREB, PRELID2, PRIMPOL, PRKAB1, PRKCE, PRKD2, PRKD3, PRMT6, PRP4K, PRR13, PRR3,
PRRT1, PRSS50, PSAT1, PSKH1, PSMA4, PSMA5, PSMB1, PSMB8, PSMB9, PSME2, PSME4, PSMF1, PTBP3, PTK2B, PTOV1, PTP4A1, PTPA, PTPN13, PTPN2, PTPN6, PTPN7, PTPRA, PTPRC, PTPRCAP, PTPRJ,
PTPRS, PTPRVP, PTTG1IP, RAB10, RAB11B, RAB11FIP1, RAB14, RAB40C, RAB42, RAB4A, RAB5A, RAB5C, RABGEF1, RABGGTA, RAC2, RAI1, RALGAPA1, RANBP2, RAP1A, RAPGEF6, RARA, RARS1, RASA3, RASAL1, RASGEF1C,
RASSF1, RBBP7, RBCK1, RBKS, RBM3, RBM43, RBM48, RBM5, RBP2, RCHY1, RCN1, RCSD1, RDM1, REC8, REL, RELA, RELB, REM2, REPS2, REXO2, RFC2, RFESD, RFX5, RGL2, RGS1,
RGS18, RHAG, RHBDF2, RHD, RHOA, RHOB, RICTOR, RIIAD1, RING1, RIPK3, RIPPLY1, RIPPLY3, RMDN3, RNASE6, RNASEH2A, RND2, RNF123, RNF166, RNF186, RNF31, RNGTT, RNU11, RNU12, ROM1, RPE,
RPGRIP1L, RPL15, RPL35, RPL36A, RPL41, RPP25, RPP38, RPS15A, RPS27A, RPS4X, RREB1, RRP1, RSAD2, RTF2, RYBP, S100A10, S1PR1, S1PR2, SACK1D, SAMD14, SAMD9L, SAMSN1, SAPCD1, SARS1, SCAMP4,
SCARB2, SCARNA13, SCD5, SCMH1, SCRT1, SDE2, SEC11C, SEC14L1, SEC14L2, SECISBP2L, SELENBP1, SELENOI, SELENOK, SELENOS, SELPLG, SENP2, SENP6, SEPTIN1, SEPTIN8, SERF2, SERINC3, SERPINB9, SESN2, SESN3, SETD7,
SETDB2, SFMBT1, SFT2D1, SFXN3, SGF29, SGIP1, SGSH, SH2D4B, SH3BGRL, SH3GL1, SH3GLB1, SHB, SHKBP1, SHPK, SHQ1, SIAE, SIK1, SIK3, SIMC1, SIRT1, SIX5, SKIL, SLC10A3, SLC11A2, SLC12A4,
SLC12A6, SLC16A10, SLC16A6, SLC17A4, SLC17A5, SLC18A2, SLC1A4, SLC22A15, SLC22A23, SLC22A3, SLC22A4, SLC22A8, SLC25A21, SLC25A33, SLC25A36, SLC25A38, SLC25A43, SLC25A44, SLC25A51, SLC25A53, SLC26A1, SLC26A11, SLC29A1, SLC2A1, SLC2A3,
SLC2A5, SLC30A10, SLC30A5, SLC34A3, SLC35A4, SLC35E2A, SLC35G3, SLC37A1, SLC38A12, SLC38A5, SLC40A1, SLC43A2, SLC43A3, SLC45A3, SLC46A1, SLC46A3, SLC48A1, SLC4A1, SLC52A3, SLC67A1, SLC6A9, SLC7A1, SLC7A11, SLC7A5, SLC9A9,
SLFN5, SMAD5, SMAP2, SMARCA2, SMG5, SMG6, SMIM1, SMIM13, SMIM14, SMIM3, SMIM5, SMPD1, SMYD1, SNAP23, SNHG10, SNRPC, SNRPD3, SNTB2, SNX12, SNX30, SNX32, SNX9, SOCS1, SOCS5, SOD2,
SORD, SOS2, SP140, SP4, SPA17, SPAG9, SPI1, SPINK4, SPIRE1, SPIRE2, SPN, SPNS3, SPRED2, SPTA1, SPTB, SPTBN1, SPTBN4, SPTSSA, SPTY2D1, SREBF2, SRGN, SRP14, SRR, SRRD, SRSF1,
SRSF7, SSBP3, ST3GAL1, ST3GAL2, ST3GAL5, ST7, STAB2, STAG2, STAT1, STAT3, STAT5B, STC2, STIM1, STK32A, STK40, STOML2, STX11, STX1A, STX4, STX8, STXBP1, SUCNR1, SUV39H1, SUV39H2, SYAP1,
SYF2, SYK, SYVN1, TAB1, TAB3, TACC1, TACO1, TAF12, TAF4, TAF7, TAFAZZIN, TAGLN2, TALDO1, TANGO2, TAP1, TAP2, TAPBP, TARS1, TATDN2, TBC1D15, TBC1D22B, TBC1D24, TBC1D25, TBC1D31, TBCC,
TBL1X, TBL1XR1, TBL3, TBP, TCEANC, TCN2, TCP11L1, TCP11L2, TCTA, TDRD9, TEF, TEKT1, TENT5A, TEX2, TFAP4, TFB1M, TFE3, TFG, TFIP11, TFR2, TGFB1, TGIF1, TGIF2, TGM2, THAP6,
THEM6, THRA, TICAM1, TIFA, TIGIT, TINF2, TIPARP, TIPRL, TLE6, TLK1, TLNRD1, TM9SF2, TMC6, TMC8, TMEM120B, TMEM123, TMEM140, TMEM144, TMEM14C, TMEM164, TMEM198, TMEM217, TMEM219, TMEM38B, TMEM40,
TMEM50B, TMEM64, TMEM71, TMEM86A, TMEM95, TMOD1, TMOD3, TMPPE, TMX1, TNF, TNFAIP1, TNFAIP2, TNFRSF14, TNFRSF17, TNIK, TNIP3, TNKS, TNP2, TNPO1, TNRC6C, TOB2, TOM1L1, TOP2B, TOR1AIP1, TOR1AIP2,
TPM4, TPP1, TPT1, TRAPPC9, TREML1, TREML2, TRERF1, TREX1, TRIAP1, TRIB3, TRIM10, TRIM15, TRIM16, TRIM26, TRIM39, TRIM56, TRIM58, TRIM65, TRIM8, TRIP12, TSC22D3, TSC22D4, TSPAN32, TSPAN5, TTC12,
TTC17, TTC39A, TTC7A, TTI2, TTLL12, TTPAL, TUBA1C, TUBA4A, TUT4, TWF2, TXK, TXN2, TXNIP, TXNRD2, U2SURP, UAP1, UBA3, UBA52, UBA7, UBALD2, UBB, UBC, UBE2A, UBE2B, UBE2F,
UBE2H, UBE2I, UBE2L6, UBE2O, UBE2V1, UBE2W, UBE3B, UBE4A, UBFD1, UBL5, UBLCP1, UBP1, UBXN4, UCP2, UGCG, UNC13D, UNC93B1, UPF3B, UPP1, UQCC5, UQCRQ, USF1, USO1, USP14, USP15,
USP19, USP22, USP25, USP32, USP36, USP9X, UTP14A, UTY, UXT, VAPA, VARS1, VAT1, VCF1, VCL, VMO1, VPS11, VPS13A, VPS37B, VPS45, VWA5A, WAPL, WARS1, WARS2, WAS, WBP2,
WDFY1, WDFY2, WDR13, WDR25, WDR27, WDR37, WDR43, WDR44, WDR81, WDR83, WDTC1, WEE1, WHAMM, WHR1, WNK4, WSB2, WWP2, XAF1, XBP1, XKR9, XPNPEP1, XPO6, XPO7, XRN1, XRN2,
YBX3, YIPF4, YPEL2, YPEL3, YPEL5, YTHDF3, YWHAH, YWHAZ, ZBTB12, ZBTB18, ZBTB21, ZBTB37, ZBTB39, ZBTB5, ZBTB7A, ZC3HAV1, ZCCHC2, ZCWPW1, ZDHHC13, ZDHHC9, ZEB2, ZFAND3, ZFP1, ZFP36, ZFP36L1,
ZFP36L2, ZFP62, ZFP69, ZFPM1, ZFX, ZFYVE1, ZFYVE27, ZMAT1, ZNF106, ZNRF3, ZRSR2P1, ZSCAN10, ZSWIM6, ZSWIM8, ZWINT

Experiment (factor, cell type, genome): ETS1 MELCELLLINE MM9
